Organism: Homo sapiens
Source: Rat Genome Database disease ontology annotations
Evidence codes: EXP inferred from experiment; IAGP association of genotype and phenotype

Genes annotated directly (1):
- SMAD4 (SMAD family member 4): EXP from CTD; IAGP from ClinVar; IAGP from OMIM; 19 more

Disease: juvenile polyposis-hereditary hemorrhagic telangiectasia syndrome
A syndrome characterized by hamartomatous polyps in the gastrointestinal tract, telangiectases of the skin, and oral and nasal mucosa, epistaxis, and arteriovenous malformations of the lungs, liver, brain, and gastrointestinal tract that has material basis in heterozygous mutation in the SMAD4 gene on chromosome 18q21.2.
Identifier: DOID:0111543
Synonyms: generalized juvenile polyposis with pulmonary arteriovenous malformation; hereditary hemorrhagic telangiectasia with juvenile polyposis coli; JP/HHT SYNDROME; JP-HHT; JPHHT Syndrome; JPHT
Parent terms: is a juvenile polyposis syndrome; is a hereditary hemorrhagic telangiectasia
